Factor: PRDM14 (PR/SET domain 14)
Organism: Homo sapiens
Source: GTRD 20.06 (part 2 of 2)
Method: at least one ChIP-seq meta-cluster of the factor in the promoter, -1000 to +100 bp from the transcription start site

Bound genes, continued:
ING2-DT ING3 ING4 ING5 INHA INHBE INKA2 INKA2-AS1 INO80 INO80E INPP5B INPP5F INPP5J INPP5K INPPL1 INSIG1 INSIG1-DT INSL6 INTS1 INTS10 INTS11 INTS12 INTS4 INTS5 INTS6
INTS6-AS1 INTS9 INVS IPO11 IPO13 IPO4 IPO5 IQCC IQCE IQCH IQCH-AS1 IQGAP2 IRAG1-AS1 IRF2BP1 IRF2BPL IRF3 IRF9 IRS1 IRS2 IRX3 ISCA1 ISCA2 ISLR2 ISLR2-AS1 ISOC1
IST1 ITCH ITFG1 ITFG2-AS1 ITGA4 ITGA7 ITGAE ITGB1 ITGB1BP1 ITGB3BP ITGB4 ITIH6 ITM2C ITPKB ITPR1 ITPR1-DT ITPR2 ITPRID2 ITSN2 IVD IZUMO1 IZUMO4 JAK1 JAK3 JARID2
JCHAIN JKAMP JMJD6 JMJD8 JOSD1 JOSD2 JPH2 JPX JRK JSRP1 JTB JTB-DT JUN JUND JUP KANK2 KANSL1 KANSL1L KANSL3 KAT2B KAT5 KAT6A KAT6B KAT7 KATNA1
KATNAL1 KATNBL1 KATNBL1P5 KATNIP KAZALD1 KAZALD1-DT KAZN KBTBD2 KBTBD4 KBTBD6 KBTBD6-DT KBTBD7 KBTBD8 KCNA2 KCNAB2 KCNAB3 KCNB1 KCNB2 KCNC4 KCNC4-DT KCND1 KCND3 KCNF1 KCNH2 KCNH5
KCNIP2 KCNIP3 KCNJ2 KCNJ4 KCNJ6 KCNK1 KCNK2 KCNN2 KCNN3 KCNQ1-AS1 KCNQ1OT1 KCNT1 KCTD11 KCTD15 KCTD2 KCTD21 KCTD6 KCTD7 KCTD8 KDELR2 KDM1A KDM2B KDM4A KDM4B KDM4C
KDM5A KDM6A KDM6B KDSR KEAP1 KHDRBS1 KHDRBS2 KIAA0232 KIAA0319L KIAA0586 KIAA0825 KIAA1143 KIAA1191 KIAA1191P2 KIAA1328 KIAA1671 KIAA1755 KIAA2013 KIF13B KIF15 KIF17 KIF1A KIF1C KIF20A KIF21A
KIF26B-AS1 KIF3C KIFAP3 KIFC2 KIRREL1 KIZ KLC1 KLC2 KLF10 KLF13 KLF16 KLF3 KLF4 KLF6 KLF7 KLHDC10 KLHDC3 KLHDC9 KLHL12 KLHL14 KLHL15 KLHL17 KLHL18 KLHL24 KLHL26
KLHL27 KLHL5 KLHL7 KLLN KLRG1 KMT2A KMT2B KMT2E KMT5B KNTC1 KPNA2 KPNA3 KPNA5 KPNB1 KPNB1-DT KRABD2 KRABD3 KRAS KRT18 KRT8 KRT80 KRT8P36 KSR1 KXD1 KY
L3HYPDH L3MBTL1 LACTB LACTB2-AS1 LAMA2 LAMA5 LAMB1 LAMB2 LAMC1 LAMC3 LAMP1 LAMTOR1 LAMTOR2 LAMTOR5 LAMTOR5-AS1 LARP1 LARP1B LARS1 LASP1 LATS2 LBH LBHD1 LBR LCA5L LCIIAR
LCMT1 LCMT1-AS1 LCOR LCORL LDAH LDB1 LDHA LDHB LEF1-AS1 LEFTY1 LEMD1-DT LEMD2 LENG9 LEO1 LEPR LEPROT LETM1 LFNG LGALS12 LHB LHCGR LHPP LHX2 LIFR LIG1
LIG4 LIMA1 LIMK2 LIMS1 LIN37 LIN52 LIN7B LIN9 LINC00237 LINC00240 LINC00261 LINC00310 LINC00323 LINC00327 LINC00466 LINC00471 LINC00501 LINC00520 LINC00540 LINC00612 LINC00620 LINC00662 LINC00665 LINC00847 LINC00857
LINC00863 LINC00869 LINC00886 LINC00926 LINC00933 LINC00941 LINC00954 LINC01011 LINC01022 LINC01101 LINC01115 LINC01124 LINC01140 LINC01159 LINC01198 LINC01210 LINC01260 LINC01339 LINC01353 LINC01356 LINC01359 LINC01381 LINC01391 LINC01409 LINC01465
LINC01484 LINC01503 LINC01508 LINC01549 LINC01569 LINC01586 LINC01600 LINC01607 LINC01703 LINC01730 LINC01750 LINC01767 LINC01775 LINC01843 LINC01844 LINC01852 LINC01902 LINC01905 LINC01960 LINC01968 LINC01970 LINC01972 LINC01973 LINC02026 LINC02029
LINC02166 LINC02280 LINC02361 LINC02408 LINC02482 LINC02516 LINC02593 LINC02610 LINC02633 LINC02722 LINC02730 LINC02749 LINC02777 LINC02987 LINC03008 LINC03009 LINC03011 LINC03126 LINC03143 LINC03146 LINC03235 LINGO1 LINS1 LIPA LL0XNC01-250H12.3
LLGL1 LLGL2 LMAN2 LMBRD1 LMBRD2 LMNA LMNB1 LMNB1-DT LMNB2 LMO3 LMTK3 LMX1B LMX1B-DT LNC-LBCS LNCTAM34A LNPEP LNX2 LOC100128093 LOC100130268 LOC100287808 LOC100505942 LOC100996437 LOC100996660 LOC101926907 LOC101927344
LOC101927609 LOC101927687 LOC101928499 LOC101928782 LOC101929566 LOC101929609 LOC101930100 LOC102606466 LOC105369167 LOC105370103 LOC105370969 LOC105371574 LOC105371899 LOC105372165 LOC105372480 LOC105372710 LOC105372988 LOC105374235 LOC107984948 LOC107985020 LOC107985532 LOC122526780 LOC124900193 LOC124900256 LOC124900275
LOC124900372 LOC124902727 LOC124903031 LOC124903852 LOC124903931 LOC124904048 LOC124904363 LOC124904403 LOC124904522 LOC124904613 LOC124904642 LOC124904795 LOC124904890 LOC124904917 LOC124907890 LONRF1 LONRF3 LOXL1 LOXL1-AS1 LOXL2 LPAR1 LPCAT3 LPCAT4 LPIN1 LPIN2
LPP LPP-AS2 LPXN LRAT LRATD1 LRATD2 LRCH3 LRCH4 LRFN2 LRIG2 LRIG2-DT LRIG3 LRIG3-DT LRP10 LRP2 LRP4 LRP4-AS1 LRP6 LRPAP1 LRPPRC LRRC20 LRRC23 LRRC27 LRRC28 LRRC32
LRRC37A3 LRRC3B LRRC4 LRRC46 LRRC47 LRRC49 LRRC51 LRRC58 LRRC59 LRRC69 LRRC71 LRRC8B LRRC8C LRRC8C-DT LRRC8D LRRFIP2 LRTM2 LRWD1 LSG1 LSM1 LSM14A LSM14B LSM5 LSM6 LSP1
LSR LSS LTA4H LTAP1 LTBP1 LTBP3 LTBP4 LTO1 LUC7L LUC7L2 LUC7L3 LYNX1 LYPD5 LYPD6 LYRM2 LYSET LYSMD1 LZIC LZTR1 M6PR MACF1 MACO1 MACROH2A1 MACROH2A2 MAD1L1
MAD2L1BP MADCAM1 MADD MAEL MAF MAF1 MAFG-AS1 MAFK MAGED1 MAGED2 MAGEL2 MAGI1 MAGI3 MAIP1 MAK MAK16 MALAT1 MALL MAML3 MAMSTR MAN1A2 MAN1B1 MAN1B1-DT MAN1C1 MAN2A2
MAN2B2 MAN2C1 MANEA MANEA-DT MANSC1 MAOA MAP1LC3B MAP2 MAP3K10 MAP3K12 MAP3K5 MAP3K6 MAP3K8 MAP3K9 MAP3K9-DT MAP4 MAP6 MAP6D1 MAP7 MAP7-AS1 MAP7D1 MAP9 MAPK13 MAPK1IP1L MAPK8IP3
MAPKAPK3 MAPKBP1 MAPRE2 MAPT MAPT-IT1 MARCHF10 MARCHF10-DT MARCHF4 MARCHF6 MARCHF8 MARF1 MARK1 MARK2P19 MARK4 MARS1 MARVELD2 MASP1 MAST2 MAT2A MAT2B MATCAP1 MATCAP2 MATN4 MATR3 MAU2
MAX MAZ MBD5 MBD6 MBOAT1 MBOAT2 MBOAT7 MBTPS1 MBTPS2 MC1R MCAM MCCC1 MCEE MCF2L MCF2L2 MCL1 MCM3AP MCM3AP-AS1 MCM4 MCM8 MCM8-AS1 MCMBP MCOLN1 MCRIP2 MCTP1
MCTS2 MDC1 MDH1 MDK MDM2 MDP1 MEA1 MECOM MECR MED11 MED12 MED15 MED16 MED23 MED24 MED26 MED27 MED4 MEF2D MEGF10 MEGF6 MEGF9 MEIG1 MEIS1 MEIS1-AS2
MEIS2 MEIS3 MEMO1 MEN1 MERTK MESD METAP1 METAP2 METTL1 METTL16 METTL22 METTL23 METTL25 METTL26 METTL2A METTL3 METTL8 MEX3A MEX3B MEX3C MFAP1 MFGE8 MFN1 MFN2 MFNG
MFSD11 MFSD12 MGA MGARP MGAT4B MGC16275 MGME1 MGRN1 MGST3 MIA2 MIA2-AS1 MIB1 MIB2 MICA MICAL2 MICAL3 MICALL2 MICOS10-DT MICOS13 MICU1 MID1IP1 MIDN MIEF1 MIEF2 MIEN1
MINDY1 MINDY2 MINDY2-DT MIPOL1 MIR1224 MIR124-2HG MIR1266 MIR1289-1 MIR1302-3 MIR135B MIR146B MIR1538 MIR155HG MIR181C MIR181D MIR1915 MIR193BHG MIR200CHG MIR219A1 MIR22HG MIR3174 MIR3185 MIR3188 MIR3190 MIR326
MIR34AHG MIR3659 MIR3678 MIR3681HG MIR378D2HG MIR3913-1 MIR4257 MIR4306 MIR4479 MIR4513 MIR4519 MIR4521 MIR4522 MIR4638 MIR4692 MIR4708 MIR4733 MIR4734 MIR5091 MIR5188 MIR5191 MIR548AL MIR5683 MIR5787 MIR584
MIR638 MIR6853 MIR6860 MIR762HG MIR7845 MIR7853 MIR9-3HG MIRLET7I MIRLET7IHG MIS12 MITD1 MITF MIX23 MIXL1 MKKS MKRN2 MLC1 MLLT10 MLLT3 MLLT6 MLX MLYCD MMACHC MMP11 MMP16
MMP2 MMP24OS MMP25 MMRN2 MMS19 MNAT1 MND1 MNMIP1 MNT MOAP1 MOB1B MOB3A MOB4 MOCS2 MOCS2-DT MOGAT2 MON1A MORC4 MORF4L1 MORN1 MORN2 MOSPD1 MOSPD2 MOV10 MOV10L1
MPHOSPH10 MPHOSPH8 MPI MPP1 MRC2 MRFAP1 MRFAP1L1 MRFAP1L2 MRNIP MRNIP-DT MROH8 MRPL10 MRPL11 MRPL12 MRPL16 MRPL18 MRPL21 MRPL24 MRPL30 MRPL33 MRPL34 MRPL38 MRPL4 MRPL40 MRPL42
MRPL46 MRPL50 MRPL51 MRPL54 MRPL58 MRPL9 MRPS11 MRPS12 MRPS15 MRPS16 MRPS2 MRPS25 MRPS31P5 MRPS7 MRRF MRTFA MRTO4 MSANTD4 MSC-AS1 MSH3 MSH5 MSI1 MSI2 MSL2 MSR1
MSRB2 MSRB3 MST1 MST1L MSX1 MT-CYB MT-ND3 MT-ND4 MT-ND4L MT-ND6 MT-RNR1 MT-TA MT-TC MT-TD MT-TE MT-TF MT-TG MT-TN MT-TP MT-TR MT-TT MT-TY MT1E MTA2 MTA3
MTCL2 MTCP1 MTERF3 MTERF4 MTF1 MTF2 MTFR1L MTG1 MTG2 MTHFD1L MTHFS MTIF2 MTM1 MTMR1 MTMR10 MTMR2 MTMR9LP MTRF1 MTRR MTURN MTX1 MUC1 MUS81 MUTYH MVB12A
MVB12B MXD3 MXI1 MXRA7 MXRA8 MYADM MYBBP1A MYBL1 MYCBP MYCL MYCN MYCNOS MYDGF MYH9 MYL12-AS1 MYL12B MYL3 MYL6 MYL6B MYL6B-AS1 MYO10 MYO16 MYO1B MYO1B-AS1 MYO1C
MYO1D MYO5A MYO5C MYO9A MYO9B MYOCOS MYOD1 MYOM1 MYORG MYOZ3 MYRF MZF1 N4BP2 N4BP2L2 N4BP3 NAA30 NAA38 NAA40 NAA50P2 NAB2 NADK NADK2 NAGLU NANOG NAP1L1
NAP1L4 NAPA NAPB NASP NAV2 NAV3 NAXD NBEAL2 NBEAP4 NBN NBPF1 NBPF11 NBPF12 NBPF3 NBR1 NCALD NCAN NCAPG NCAPG2 NCBP1 NCBP2 NCBP2AS2 NCBP3 NCDN NCK1-DT
NCLN NCOA1 NCOA2 NCOA3 NCOA5 NCOR1 NCOR2 NDC1 NDE1 NDEL1 NDRG2 NDST2 NDUFA10 NDUFA2 NDUFA3 NDUFA7 NDUFA9 NDUFAB1 NDUFAF1 NDUFB1 NDUFB10 NDUFB2 NDUFB2-AS1 NDUFC2 NDUFC2-KCTD14
NDUFS2 NDUFS3 NDUFS7 NDUFV1 NDUFV1-DT NDUFV2 NECAP2 NECTIN1 NECTIN3 NEDD1 NEDD4L NEDD8 NEDD8-MDP1 NEIL1 NEIL2 NEK5 NELFCD NELFE NELL1 NELL2 NEMF NEMP1 NEO1 NEURL3 NEURL4
NEUROD1 NEUROG1 NEUROG2 NEUROG2-AS1 NEUROG3 NEXN NF1 NF2 NFAT5 NFATC2 NFATC4 NFE2L1 NFE2L1-DT NFE2L2 NFIA NFIC NFKB2 NFKBIA NFKBIZ NFRKB NFX1 NFXL1 NFYC NGF NGFR
NHLRC3 NHSL3 NIBAN2 NIBAN3 NICN1 NIFK-AS1 NIN NIPSNAP1 NIT2 NKAIN1 NKAIN4 NKAPP1 NKD1 NKILA NKIRAS1 NKIRAS2 NKRF NLGN1 NLN NMD3 NME3 NME6 NMNAT1 NMRAL1 NMRK2
NMT1 NMU NOC2L NOC2LP1 NOCT NOD1 NOG NOL11 NOL3 NOL4 NOL4L NOL7 NOL9 NOP10 NOP14 NOP16 NOP2 NORAD NOS3 NOTUM NOX4 NOXO1 NPC1 NPC1L1 NPC2
NPHP4 NPL NPR1 NPR3 NPRL2 NPTX1 NQO2 NQO2-AS1 NR1D2 NR1H3 NR2C2AP NR2F1-AS1 NR2F2 NR3C1 NR4A1 NR5A2 NRAV NRCAM NRDC NRDE2 NREP NRG2 NRIP3-DT NRN1 NRP2
NRSN2-AS1 NRXN1 NSA2 NSD1 NSD3 NSFL1C NSG2 NSMCE3 NSUN5 NSUN6 NT5DC1 NT5DC3 NTAN1 NTHL1 NTN4 NTNG1 NTNG2 NTRK1 NTRK2 NUCB1 NUCB1-AS1 NUDC NUDCD1 NUDCD3 NUDT13
NUDT17 NUDT8 NUDT9 NUMA1 NUP133 NUP155 NUP205 NUP210 NUP37 NUP43 NUP58 NUP88 NUP93 NUP93-DT NUS1 NUSAP1 NUTF2 NUTM1 NUTM2A-AS1 NUTM2B-AS1 NVL NXN NXPH1 NXPH3 NXPH4
OAF OAT OAZ1 OAZ3 OBSL1 OCEL1 ODAD1 ODC1 ODF2L OGT OIP5 OIP5-AS1 OLFM1 OLFML3 OLMALINC OMA1 OPA3 OPRD1 OR10V2P OR5P3 ORAI3 ORC2 ORC4 ORMDL1 ORMDL3
OSBP2 OSBPL11 OSBPL1A OSBPL7 OSBPL8 OSBPL9 OSCAR OSGEP OSR2 OSTCP2 OTOP2 OTOP3 OTUB2 OTUD4 OTUD7B OTULIN OTULIN-DT OTX1 OXCT1 P2RX4 P2RY2 P3H1 P3H2-AS1 P4HA1 P4HA2
PA2G4 PABPC1 PABPC1L PABPC4 PACRG PACSIN3 PADI1 PADI2 PAFAH1B1 PAFAH1B3 PAFAH2 PAG1 PAIP1 PAIP2 PAK1 PAK2 PAK3 PAK5 PALB2 PALLD PALS1 PAN2 PAN3 PANK2 PANK3
PANK4 PAPSS1 PARD3B PARD6A PARK7 PARL PARP1 PARP16 PARP2 PARP3 PARP6 PARPBP PATL2 PAWR PAX6 PAXIP1 PAXIP1-DT PBLD PBX2 PBX3 PBXIP1 PCBD2 PCCA PCCB PCDH9
PCGF1 PCGF2 PCGF6 PCID2 PCIF1 PCK2 PCLAF PCM1 PCMT1 PCMTD2 PCNT PCNX1 PCNX4 PCNX4-DT PCOLCE2 PCSK2 PCYT1A PDAP1 PDCD10 PDCD5 PDCD6 PDE11A PDE2A PDE3A PDE4A
PDE4C PDE4D PDE6D PDE7A PDE8A PDGFB PDGFRA PDGFRB PDK1 PDLIM2 PDLIM4 PDLIM7 PDP1 PDPR PDPR2P PDS5A PDZD4 PDZD8 PDZRN3 PEAK1 PEAR1 PEDS1 PEDS1-UBE2V1 PEF1 PELATON
PELI1 PELI2 PELP1 PELP1-DT PEMT PEPD PER2 PER3 PES1 PEX13 PEX14 PEX16 PEX26 PEX5 PEX5L PFDN6 PFKFB3-AS1 PFKM PFKP PFKP-DT PFN4 PGAP1 PGBD2 PGD PGLS
PGLS-DT PGM1 PGM2L1 PGRMC1 PHACTR1 PHACTR2 PHACTR4 PHAF1 PHB1 PHC2 PHF1 PHF10 PHF12 PHF13 PHF19 PHF23 PHGDH PHKB PHLDA3 PHLDB1 PHLDB2 PHLPP1 PHOX2A PHPT1 PHRF1
PHTF1 PHTF2 PHYH PIANP PIAS3 PICALM PIDD1 PIERCE1 PIERCE2 PIGA PIGK PIGM PIGO PIGO-AS1 PIGU PIGV PIGX PIK3CA PIK3CA-DT PIK3R1 PIK3R3 PIK3R5 PIK3R5-DT PIM1 PINK1
PIP4K2B PIP4K2C PIP4P2 PIP5K1B PIPOX PITPNA-AS1 PITPNC1 PJVK PKD1L2 PKIA PKLR PKM PKN2 PKN3 PKP4 PLA1A PLA2G6 PLA2R1 PLAA PLAG1 PLAGL1 PLAGL2 PLAUR PLBD1-AS1 PLCB2
PLCD1 PLCH1 PLEC PLEK2 PLEKHA1 PLEKHA3 PLEKHA4 PLEKHA5 PLEKHA8 PLEKHB1 PLEKHF2 PLEKHG2 PLEKHG3 PLEKHG5 PLEKHH1 PLEKHH3 PLEKHJ1 PLEKHM2 PLEKHM3 PLGRKT PLIN3 PLK1 PLK2 PLK3 PLOD1
PLPP1 PLS1 PLSCR3 PLTP PLXDC2 PLXNA2 PLXNA3 PLXNC1 PMAIP1 PMEPA1 PMP22 PMS1 PMS2 PMS2P3 PNISR PNKD PNKP PNMA2 PNO1 PNPLA6 PNRC1 PNRC2 POC1A POC1B-GALNT4 POFUT1
POFUT2 POFUT3 POLD2 POLDIP2 POLDIP3 POLE POLE3 POLE4 POLG POLG-DT POLI POLK POLN POLR1B POLR1G POLR1H POLR1HASP POLR2D POLR2H POLR2J3-UPK3BL2 POLR2J4 POLR3C POLR3E POM121 POM121C
POMK POMT2 POP1 POU2F1 POU4F3 PPA2 PPARG PPARGC1A PPCDC PPFIA4 PPHLN1 PPIB PPIC PPIE PPIL2 PPIL6 PPL PPM1B PPM1J PPM1K PPM1K-DT PPM1L PPP1R12B PPP1R12C PPP1R13L
PPP1R14A PPP1R14B PPP1R15B PPP1R1B PPP1R2 PPP1R3D PPP1R3E PPP1R8 PPP1R9B PPP2CA PPP2R1A PPP2R3B PPP2R5B PPP2R5C PPP3CB PPP3CB-AS1 PPP4R3A PPP4R4 PPP6C PPP6R1 PPP6R2 PPRC1 PPT2 PPTC7 PRADC1
PRAF2 PRANCR PRC1 PRCC PRDM10-DT PRDM11 PRDM14 PRDM2 PRDM4 PRDM6 PRDM6-AS1 PRDM8 PRDX2 PRELID2 PRELID3A PREPL PRICKLE1 PRICKLE3 PRIM1 PRKAA1 PRKACA PRKAR2A-AS1 PRKCB PRKCH PRKCI
PRKD1 PRKD3 PRKD3-DT PRKDC PRKN PRKRA PRKRIP1 PRMT1 PRMT5 PRMT6 PRMT7 PROCA1 PROK2 PROSER1 PROSER2-AS1 PROSER3 PRPF18 PRPF31 PRPF38B PRPF4 PRPF40A PRPF6 PRPH PRPSAP1 PRR11
PRR14 PRR16 PRRT1 PRSS12 PRSS23 PRTFDC1 PRTG PRUNE1 PRUNE2 PRXL2B PRXL2C PSAP PSCA PSD2 PSENEN PSIP1 PSMB1 PSMB3 PSMB6 PSMC1 PSMC4 PSMD1 PSMD11 PSMD13 PSMD2
PSMD3 PSMD4 PSMD7 PSMD7-DT PSME3 PSME4 PSMF1 PSMG1 PSMG2 PSMG3 PSMG3-AS1 PSMG4 PSTK PSTPIP1 PTBP1 PTCD1 PTCD3 PTCH1 PTDSS1 PTDSS2 PTEN PTGER1 PTGER2 PTGES3 PTGFR
PTGFRN PTGS2 PTH1R PTHLH PTK2B PTK6 PTK7 PTMA PTMS PTOV1 PTP4A2 PTPN1 PTPN12 PTPN14 PTPN23 PTPN23-DT PTPN6 PTPRG-AS1 PTPRO PTPRU PTRHD1 PTTG1 PUF60 PUM1 PUM2
PURA PURPL PUS1 PUS10 PUSL1 PXDC1 PXK PXMP2 PYCR1 PYCR2 PYGO2 QDPR QPCTL QPRT QRICH1 QTGAL QTRT2 R3HDM1 R3HDM2 R3HDM2-DT RAB11A RAB11FIP1 RAB13 RAB17 RAB19
RAB1A RAB23 RAB29 RAB30 RAB30-DT RAB34 RAB3C RAB42 RAB5A RAB5C RAB8A RAB8B RABAC1 RABEP2 RABEPK RABGAP1L-DT RABGEF1 RABL3 RABL6 RAC1 RAD1 RAD17 RAD51 RAD51-AS1 RAD51AP1
RAD51D RAD52 RAD9A RAET1E RAET1K RAG1 RAI1 RALBP1 RALBP1P1 RALGAPA1 RALGAPA2 RALGDS RALGPS1 RALGPS2 RALY RANBP1 RANBP10 RANBP9 RANGAP1 RAP2C RAP2C-AS1 RAPGEF5 RAPH1 RARA RARG
RASA3 RASEF RASGEF1A RASGEF1B RASGRP4 RASL11A RASSF10 RASSF4 RASSF5 RB1CC1 RBAK RBAK-RBAKDN RBBP9 RBCK1 RBFOX1 RBFOX3 RBIS RBKS RBL1 RBM15B RBM18 RBM23 RBM24 RBM25 RBM33
RBM33-DT RBM38 RBM45 RBM4B RBM5 RBM6 RBM7 RBMS1 RBPJ RBPMS RBPMS2 RBSN RC3H1 RC3H1-DT RC3H2 RCAN1 RCAN3 RCBTB1 RCC1 RCCD1 RCN1 RCN2 RCN3 RCOR2 RCOR3
RDH10 RDH14 RDX REL REL-DT RELT REN REPIN1 REPS1 RER1 RERE RERG RESF1 REST RETSAT REXO1 REXO2 REXO4 RFC4 RFNG RFX1 RFX4 RFX5 RFX5-AS1 RFXANK
RGMB RGMB-AS1 RGS14 RGS20 RGS3 RGS9 RHBDD2 RHBDD3 RHBDF2 RHCE RHEB RHOA RHOB RHOBTB2-AS1 RHOBTB3 RHOC RHOF RHOG RHOT2 RIBC1 RIC8A RIC8B RIDA RIIAD1 RILP
RILPL1 RIMKLB RING1 RINL RIOX1 RIPK1 RIT1 RITA1 RLF RMND5B RN7SK RN7SKP114 RN7SKP147 RN7SL288P RN7SL521P RN7SL546P RNA5SP131 RNASEH1 RNASEH2C RNASEK-C17orf49 RNASET2 RNF115 RNF130 RNF139-DT RNF14
RNF141 RNF157 RNF187 RNF207 RNF216P1 RNF24 RNF38 RNF4 RNF44 RNF6 RNPEP RNU1-1 RNU11 RNU12 RNU2-17P RNU2-63P RNU4-1 RNU4-2 RNU4-61P RNU4ATAC RNU5A-1 RNU5A-8P RNU5B-1 RNU5D-1 RNU5E-1
RNU5E-4P RNU5E-6P RNU5F-1 RNU6-1 RNU6-1105P RNU6-2 RNU6-304P RNU6-397P RNU6-532P RNU6-605P RNU6-7 RNU6-772P RNU6-777P RNU6-8 RNU6-9 RNU6-92P RNU6ATAC32P RNU7-35P RNVU1-22 RNVU1-26 RNVU1-27 RNVU1-28 RNVU1-4 RNVU1-6 RNY1
RNY3 RNY4 RO60 ROBO2 ROCK1 ROCK2 ROR1 RORA RORB RPA2 RPAIN RPAP2 RPGRIP1L RPH3AL RPIA RPL11 RPL13 RPL13P5 RPL15 RPL18 RPL18A RPL22 RPL23A RPL23AP5 RPL23AP79
RPL26L1 RPL27 RPL27A RPL28 RPL32 RPL35 RPL35A RPL35AP RPL36 RPL36AL RPL37 RPL39L RPL41 RPL6 RPL7 RPL7L1 RPL7P37 RPLP1 RPLP2 RPN1 RPN2 RPP21 RPP30 RPP40 RPPH1
RPRD2 RPRM RPS11 RPS13 RPS15 RPS16 RPS17P6 RPS18 RPS19 RPS20 RPS26 RPS27A RPS28 RPS3 RPS3A RPS4XP16 RPS6KB2 RPS7 RPS8 RPSAP31 RPTOR RRAGC-DT RRAGD RRAS RRAS2
RRBP1 RREB1 RRM1 RRM2 RRP1 RRP15 RRP7A RRP9 RRS1 RRS1-DT RSAD1 RSBN1 RSPH14 RSPH3 RSPO1 RSPO2 RSRC2 RSRP1 RTBDN RTBDN-AS1 RTEL1 RTEL1-TNFRSF6B RTF2 RTKN RTL8B
RTN4 RTN4R RTTN RUFY2 RUNX1T1 RUNX2 RUSF1 RUSF1-DT RUVBL1 RWDD1 RWDD3 RWDD3-DT RYR2 S100A1 S100A10 S100A11 S100A13 S100A16 S100A2 S100PBP SAC3D1 SACK1F SAE1 SAFB2 SALL2
SAMD10 SAMD11 SAMD12 SAMD13 SAMD4A SAMD4B SAMM50 SAP30 SAP30-DT SARS2 SART1 SAT1 SAT1-DT SAT2 SATB1 SATB2 SAV1 SAXO2 SAXO6 SBF2-AS1 SCAF1 SCAF11 SCAF4 SCAMP1 SCAMP2
SCAMP3 SCAMP4 SCAND1 SCAP SCAPER SCARNA2 SCG5 SCLY SCMH1 SCMH1-DT SCML1 SCML2P1 SCN2A SCN3B SCN4B SCO1 SCOC SCP2 SCRIB SCRN2 SCUBE3 SCYL1 SCYL3 SDC1 SDC3
SDCCAG8 SDF2 SDHAP2 SDHAP3 SDHB SDK2 SEC11C SEC14L1 SEC14L5 SEC1P SEC22A SEC23B SEC24A SEC61A1 SEC61B SECISBP2 SEL1L SELENOH SELENOM SEMA3C SEMA4A SEMA5B SEMA6A SEMA6C SEMA6D
SENP1 SEPHS1 SEPHS1P6 SEPTIN1 SEPTIN10 SEPTIN2 SEPTIN6 SEPTIN7 SEPTIN7-DT SEPTIN9 SEPTIN9-DT SERAC1 SERBP1 SERINC2 SERP1 SERPINB1 SERPINB8 SERPINE2 SERPING1 SERPINI1 SERTAD3 SERTAD3-AS1 SESN1 SESN2 SESN3
SET SETD3 SETD5 SETDB1 SETMAR SF3A1 SF3A2 SF3A3 SF3B1 SF3B2 SF3B5 SFPQ SFRP1 SFRP2 SFT2D2 SFTA2 SFTA3 SFXN2 SFXN5 SGIP1 SGK3 SGMS1 SGMS2 SGSH SGSM2
SGSM3 SH2D5 SH2D6 SH2D7 SH3BGR SH3BGRL3 SH3BP4 SH3GL1 SH3GLB2 SH3RF2 SH3RF3 SH3TC2 SH3TC2-DT SHANK2 SHARPIN SHB SHBG SHC4 SHH SHISA3 SHISA5 SHISAL2A SHLD3 SHPK SHROOM1
SHROOM3 SIAH1 SIAH2 SIGIRR SIK2 SIL1 SIM1 SIN3A SINHCAF SIPA1L3 SIRPA SIRT1 SIRT2 SIRT3 SIRT4 SIRT5 SIRT6 SIVA1 SIX1 SKA2 SKIC2 SKIDA1 SKIL SKP2 SLC10A3
SLC12A2 SLC12A2-DT SLC12A5 SLC12A5-AS1 SLC12A9 SLC12A9-AS1 SLC13A5 SLC16A1 SLC16A3 SLC16A5 SLC16A6 SLC16A7 SLC17A5 SLC18B1 SLC1A4 SLC1A5 SLC22A17 SLC25A15 SLC25A19 SLC25A20 SLC25A35 SLC25A39P2 SLC25A40 SLC25A48 SLC25A51
SLC25A53 SLC25A6 SLC26A10P SLC26A11 SLC27A4 SLC27A6 SLC29A1 SLC29A3 SLC2A3 SLC30A1 SLC30A6 SLC30A6-DT SLC30A8 SLC31A1 SLC31A2 SLC33A2 SLC35A4 SLC35B1 SLC35B2 SLC35B3 SLC35B4 SLC35D1 SLC35E3 SLC35F2 SLC35F3
SLC35G1 SLC35G2 SLC35H1 SLC37A3 SLC38A1 SLC38A2 SLC38A7 SLC38A9 SLC39A1 SLC39A3 SLC39A5 SLC39A6 SLC39A7 SLC39A8 SLC3A2 SLC40A1 SLC41A2 SLC43A2 SLC46A1 SLC4A10 SLC4A1AP SLC4A2 SLC52A1 SLC6A12 SLC6A17
SLC6A6 SLC6A7 SLC6A9 SLC7A5P1 SLC7A6OS SLC8A2 SLC9A1 SLC9A3-OT1 SLC9D1 SLCO2A1 SLCO4A1 SLCO4A1-AS1 SLCO4C1 SLFN12 SLITRK2 SLITRK4 SLMAP SLU7 SLX4IP SMAD2 SMAD3 SMAD5 SMAD6 SMARCA2 SMARCAL1
SMARCD1 SMARCD2 SMARCD3 SMC1A SMCO4 SMCR8 SMG1 SMG1P3 SMG7 SMG7-AS1 SMIM1 SMIM13 SMIM14 SMIM14-DT SMIM26 SMIM30 SMIM32 SMIM43 SMPD1 SMPD2 SMPD3 SMYD2 SNAI2 SNAP47 SNAP91
SNAPC3 SNAPC4 SNAPIN SNCA SND1 SNHG1 SNHG11 SNHG12 SNHG15 SNHG17 SNHG19 SNHG26 SNHG29 SNHG3 SNHG32 SNHG33 SNHG4 SNHG5 SNORA13 SNORA14B SNORA16A SNORA24B SNORA50C SNORA57 SNORA71E
SNORA80B SNORD104 SNORD118 SNORD12C SNORD13 SNORD15A SNORD25 SNORD26 SNORD27 SNORD42B SNORD48 SNORD54 SNORD55 SNORD60 SNORD84 SNRK SNRNP40 SNRNP70 SNRPD2 SNRPD3 SNU13 SNUPN SNX1 SNX11 SNX12
SNX13 SNX15 SNX16 SNX17 SNX19 SNX22 SNX27 SNX29 SNX3 SNX32 SNX33 SNX5 SNX7 SNX8 SNX9 SOAT1 SOCS2 SOCS2-AS1 SOCS4 SOCS5 SOD2 SON SORBS2 SOS1 SOS2
SOWAHC SOWAHD SOX11 SOX12 SOX14 SOX15 SOX2-OT SOX6 SOX9-AS1 SP1 SP3 SP4 SP5 SP9 SPAG1 SPAG4 SPAG6 SPAG7 SPATA1 SPATA22 SPATC1L SPATS2 SPCS2 SPDYA SPECC1
SPECC1-DT SPEF2 SPEN SPG11 SPHK2 SPIDR SPIN1 SPIN2A SPIRE1 SPIRE2 SPMIP4 SPMIP5 SPOCD1 SPOCK1 SPOUT1 SPPL3 SPRED1 SPRED2 SPRY2 SPRY4 SPRYD3 SPTAN1 SPTB SPTBN1 SPTBN2
SQLE SQLE-DT SQSTM1 SRCAP SRCIN1 SRD5A3 SREBF1 SREBF2 SREK1 SREK1IP1 SRGAP1 SRGAP2B SRI SRM SRP19 SRP54 SRP68 SRPK1 SRPRB SRRD SRRM1 SRRM2 SRRM2-AS1 SRRM3 SRSF10
SRSF11 SRSF12 SRSF2 SRSF9 SSBP2 SSBP3 SSH3 SSPN SSTR2 SSU72 ST18 ST3GAL1 ST3GAL2 ST3GAL3 ST3GAL5 ST6GAL1 ST6GALNAC3 ST6GALNAC5 ST6GALNAC6 ST7L STAM STAM-DT STAMBP STARD10 STARD13-AS
STARD3 STARD3NL STARD8 STARD9 STAT1 STAT2 STAT5A STAU1 STC2 STIM2 STIP1 STK11 STK11IP STK17A STK17B STK25 STK26 STK32C STK35 STK40 STMN1 STMN3 STOML1 STON1 STON2
STOX1 STRA6 STRADA STRADB STRAP STRIP1 STRIP2 STRN STT3B STUM STX12 STX16 STX16-NPEPL1 STX18 STX18-AS1 STX3 STX5-DT STX8 STXBP1 STXBP4 STXBP5L SUCO SUDS3 SUFU SUGP1
SUGT1 SUGT1-DT SUGT1P3 SUGT1P4-STRA6LP SUGT1P4-STRA6LP-CCDC180 SULT6B1 SUMO2 SUN2 SUOX SUPT3H SUPT4H1 SUPT5H SUPT7L SUPV3L1 SUSD2 SUSD3 SUSD4 SUSD6 SVBP SVIL SVOPL SWT1 SYBU SYCE3 SYMPK
SYNC SYNCRIP SYNDIG1 SYNE3-AS1 SYNGR4 SYNJ1 SYNRG SYT1 SYT10 SYT2 SYT3 SYT6 SYT7 SYT9 SYTL1 SYTL4 SYVN1 SZRD1 TAB2 TAB3 TACC2 TACC3 TACO1 TADA2A TAF15
TAF6L TAF8 TAF9 TAFA2 TAGAP-AS1 TAGLN2 TAL1 TALDO1 TARBP2 TARS2 TARS3 TAS1R1 TATDN2 TAX1BP3 TBC1D1 TBC1D16 TBC1D17 TBC1D2 TBC1D22A TBC1D22B TBC1D23 TBC1D2B TBC1D31 TBC1D5 TBC1D8
TBC1D8-AS1 TBC1D8B TBC1D9 TBCC TBKBP1 TBL1X TBL1XR1 TBL2 TBL3 TBP TBPL1 TBR1 TBX22 TBX6 TBXAS1 TCEA2 TCEA3 TCEAL9 TCEANC2 TCERG1L TCF12 TCF3 TCF4 TCF7L1 TCF7L2
TCL1A TCL1B TCN2 TCP1 TCP11L2 TCP1P3 TCTN1 TCTN3 TDG TDP1 TDP2 TDRP TEAD1 TEAD2 TEKT2 TENM4 TENT2 TENT4A TENT5C-DT TEPSIN TERF2 TESC TET2 TEX14 TEX19
TEX30 TFAP2A TFAP2E-AS1 TFAP4 TFEB TFG TFPT TGFA TGFB1 TGFB1I1 TGFBR3 TGFBRAP1 TGIF1 TGIF2 TGIF2-RAB5IF TGILR TGS1 THAP1 THAP12 THAP8 THBD THBS2 THBS3 THBS3-AS1 THEM4
THRAP3 THSD7B THTPA THUMPD2 THUMPD3-AS1 THYN1 TIAL1 TIAM1-AS1 TIGAR TIGD2 TIGD6 TIMM13 TIMM21 TIMM22 TIMM9 TINAGL1 TIPARP TIPRL TIRAP TJAP1 TJP3 TKFC TLCD4 TLCD4-RWDD3 TLCD5
TLDC2 TLE1 TLE3 TLE4 TLE5 TLK1 TLN1 TLN2 TLNRD1 TLR5 TLX2 TLX3 TM2D1 TM4SF19-AS1 TM7SF2 TM9SF1 TM9SF3 TM9SF4 TMBIM4 TMBIM6 TMC4 TMC5-AS1 TMC6 TMCO4 TMED1
TMED2 TMED5 TMED9 TMEM102 TMEM105 TMEM106B TMEM109 TMEM109-DT TMEM11 TMEM11-DT TMEM115 TMEM120A TMEM123 TMEM123-DT TMEM126A TMEM127 TMEM129 TMEM131 TMEM132A TMEM134 TMEM135 TMEM138 TMEM139 TMEM143 TMEM144
TMEM147 TMEM147-AS1 TMEM14A TMEM14B TMEM14B-DT TMEM14C TMEM150A TMEM150B TMEM160 TMEM178B TMEM18 TMEM18-DT TMEM183A TMEM186 TMEM191B TMEM201 TMEM208 TMEM214 TMEM216 TMEM217 TMEM222 TMEM223 TMEM230 TMEM234 TMEM237
TMEM242 TMEM245 TMEM248 TMEM25 TMEM250 TMEM258 TMEM259 TMEM263 TMEM263-DT TMEM267 TMEM41A TMEM43 TMEM45A TMEM50A TMEM50B TMEM51 TMEM51-AS1 TMEM52 TMEM53 TMEM59 TMEM62 TMEM63C TMEM67 TMEM69 TMEM70
TMEM87A TMEM87B TMEM88 TMEM91 TMEM97 TMSB10 TMSB15B TMT1A TMTC1 TMTC3 TNC TNFAIP1 TNFRSF12A TNFRSF18 TNFSF12 TNFSF12-TNFSF13 TNIP1 TNK1 TNK2 TNNT1 TNPO1 TNPO2 TNRC18 TNRC6C-AS1 TNS1
TNS1-AS1 TNS2-AS1 TNS3 TNS4 TOB1 TOB1-AS1 TOB2 TOE1 TOM1 TOM1L1 TOM1L2 TOMM20L TOMM22 TOMM34 TOMM40 TOMM40L TOP3A TOP3B TOR1AIP1 TOR2A TOR3A TP53 TP53I3 TP53TG5 TP73
TPBG TPD52 TPGS1 TPGS2 TPI1 TPK1 TPM1 TPRA1 TPX2 TRA2B TRABD TRABD2B TRADD TRAF2 TRAF4 TRAF6 TRAF7 TRAJ25 TRAJ26 TRAJ59 TRAJ60 TRAK2 TRAM1 TRAPPC12 TRAPPC13
TRAPPC2B TRAPPC3 TRAPPC8 TRAV12-1 TRCR1 TRDMT1 TRERF1 TRIB1 TRIB3 TRIM11 TRIM23 TRIM3 TRIM33 TRIM41 TRIM44 TRIM45 TRIM47 TRIM62 TRIM67 TRIM68 TRIM9 TRIO TRIOBP TRIP10 TRIP11
TRIP4 TRIR TRMO TRMT1L TRMT2A TRMT44 TRMT6 TRMT61A TRMU TRNAU1AP TRNP1 TRPC4AP TRPC6 TRPV3 TSACC TSC2 TSC22D1 TSC22D4 TSEN15 TSEN34 TSEN54 TSFM TSGA10IP TSKU TSKU-AS1
TSN TSNARE1 TSNAX TSNAX-DISC1 TSNAX-DT TSNAXIP1 TSPAN1 TSPAN15 TSPAN31 TSPAN4 TSPAN9 TSPYL2 TSR1 TSR3 TSSC4 TSTD2 TSTD3 TTBK1 TTC1 TTC13 TTC14 TTC14-DT TTC19 TTC21B TTC23
TTC24 TTC3 TTC3-AS1 TTC31 TTC33 TTC36-AS1 TTC6 TTC9B TTC9C TTI2 TTLL11 TTLL12 TTLL3 TTLL4 TTLL7 TTPA TTYH1 TTYH2 TUBA4A TUBB TUBB2B TUBE1 TUNAR TUSC3 TUT1
TUT4 TWF2-DT TXLNA TXNDC12 TXNDC15 TXNDC17 TXNDC9 TXNL1 TXNRD1 TXNRD2 TYMS TYMSP2 TYRO3 TYW5 TZMP1 U2AF1L4 UACA UAP1L1 UBA1 UBA3 UBA52 UBAC1 UBALD1 UBAP2 UBAP2L
UBASH3B UBB UBC UBE2A UBE2B UBE2C UBE2D1 UBE2D2 UBE2E1 UBE2E3 UBE2F UBE2F-SCLY UBE2G1 UBE2G2 UBE2H UBE2J1 UBE2J2 UBE2L3 UBE2N UBE2Q1 UBE2Q2P1 UBE2R2 UBE2V1 UBE3A UBE3B
UBE4A UBE4B UBL7 UBL7-DT UBOX5 UBQLN1 UBQLN1-AS1 UBQLN2 UBQLN4 UBR2 UBTD1 UBTF UBXN10 UBXN11 UBXN2A UCHL1 UCHL1-DT UCHL5 UCK1 UCKL1 UCP2 UFD1 UFD1-AS1 UFSP1 UFSP2
UGDH UGDH-AS1 UGP2 UHRF2 ULK2 ULK3 UMODL1 UNC119B UNC45A UNC5D UNC80 UNG UNK UNKL UPF2 UPF3A UPP1 UPP2 UPRT UQCC2 UQCC3 UQCC4 UQCC6 UQCR10 UQCRC2
UQCRFS1-DT URAHP URM1 UROD UROS USB1 USE1 USH1G USP15 USP16 USP21 USP22 USP25 USP27X USP27X-DT USP28 USP3 USP3-AS1 USP33 USP35 USP36 USP38 USP38-DT USP39 USP40
USP41P USP44 USP45 USP48 USP51 USP8 USP9X UST UTP18 UTP25 UTP4 UTS2B UXT VAMP7 VAMP8 VANGL1 VANGL2 VAPA VARS1 VARS2 VASH1 VASP VAT1L VAX2 VBP1
VCAN VCF2 VCPIP1 VDAC2 VEGFA VEZT VGLL4 VIM VIPAS39 VKORC1 VMA12 VMP1 VPS13D VPS18 VPS26C VPS33A VPS35L VPS36 VPS37A VPS37B VPS37D VPS45 VPS4A VPS50 VPS52
VPS53 VPS72 VRK1 VRK2 VRK3 VSIG10 VSNL1 VTA1 VTI1B VWA2 VWA5B1 WAC WAPL WAPL-DT WARS1 WASF1 WASF2 WASHC2A WASHC4 WBP2 WDFY2 WDHD1 WDPCP WDR17 WDR25
WDR26 WDR27 WDR31 WDR41 WDR43 WDR46 WDR59 WDR62 WDR7 WDR72 WDR75 WDR81 WDR83 WDR83OS WDR87 WDTC1 WFIKKN1 WHRN WHSC1L2P WLS WNK1 WNT3 WNT5B WRAP53 WRNIP1
WSB1 WSCD1 WSCD2 WTAP WWC1 WWC2-AS2 WWOX WWTR1 WWTR1-AS1 XIAP XKR8 XKRX XPO4 XPOT XRN2 XRRA1 XTBD1 XXYLT1 YAF2 YAP1 YAP1-DT YARS1 YBEY YBX1 YEATS2
YIPF1 YJU2B YPEL2 YPEL3 YPEL3-DT YRDC YTHDC1 YTHDF2 YWHAG YWHAQ YWHAZ YY1AP1 Y_RNA Z82244.2 Z93241.1 Z94721.1 Z95114.4 Z98752.4 Z99572.1 ZBBX ZBED4 ZBED5 ZBED6 ZBED8 ZBED8L
ZBTB1 ZBTB10 ZBTB11-AS1 ZBTB14 ZBTB18 ZBTB20 ZBTB21 ZBTB25 ZBTB26 ZBTB35 ZBTB37 ZBTB42 ZBTB44 ZBTB44-DT ZBTB45 ZBTB48 ZBTB7A ZBTB7B ZBTB7C ZC3H10 ZC3H11A ZC3H15 ZC3H4 ZC3H7B ZC3HAV1
ZC4H2 ZCCHC17 ZCCHC2 ZCCHC24 ZCCHC4 ZCCHC8 ZCWPW2 ZDHHC16 ZDHHC17 ZEB1 ZEB1-AS1 ZEB2 ZEB2-AS1 ZER1 ZFAND4 ZFAS1 ZFHX2 ZFHX3 ZFP14 ZFP28 ZFP28-DT ZFP36L1 ZFP62 ZFP90 ZFP91
ZFR ZFR2 ZFTA ZFTRAF1 ZFYVE1 ZFYVE19 ZFYVE28 ZGPAT ZHX1 ZHX1-C8orf76 ZHX2 ZIC2 ZIC5 ZKSCAN2 ZKSCAN2-DT ZMAT3 ZMAT5 ZMIZ1-AS1 ZMIZ2 ZMYM2 ZMYM3 ZMYM4 ZMYM6 ZMYND10 ZMYND19
ZMYND8 ZNF10 ZNF112 ZNF133 ZNF140 ZNF143 ZNF143-AS1 ZNF146 ZNF148 ZNF155 ZNF165 ZNF169 ZNF18 ZNF180 ZNF181 ZNF184 ZNF189 ZNF2 ZNF200 ZNF202 ZNF211 ZNF212 ZNF213 ZNF213-AS1 ZNF219
ZNF22-AS1 ZNF221 ZNF222 ZNF223 ZNF224 ZNF225 ZNF225-AS1 ZNF226 ZNF227 ZNF229 ZNF230 ZNF230-DT ZNF232 ZNF232-AS1 ZNF234 ZNF235 ZNF24 ZNF254 ZNF256 ZNF26 ZNF260 ZNF263 ZNF268 ZNF273 ZNF274
ZNF277 ZNF280B ZNF280D ZNF283 ZNF284 ZNF285 ZNF286A ZNF3 ZNF302 ZNF32 ZNF326 ZNF329 ZNF331 ZNF334 ZNF335 ZNF337 ZNF341 ZNF341-AS1 ZNF343 ZNF345 ZNF354A ZNF354B ZNF358 ZNF362 ZNF367
ZNF37BP ZNF382 ZNF383 ZNF384 ZNF385A ZNF385D ZNF395 ZNF398 ZNF410 ZNF416 ZNF417 ZNF419 ZNF420 ZNF425 ZNF428 ZNF433 ZNF433-AS1 ZNF436 ZNF436-AS1 ZNF440 ZNF444 ZNF449 ZNF45 ZNF451 ZNF461
ZNF462 ZNF467 ZNF471 ZNF473 ZNF48 ZNF485 ZNF487 ZNF500 ZNF503-AS2 ZNF507 ZNF514 ZNF516 ZNF516-AS1 ZNF518B ZNF524 ZNF527 ZNF529 ZNF529-AS1 ZNF530 ZNF547 ZNF548 ZNF551 ZNF554 ZNF555 ZNF557
ZNF565 ZNF566 ZNF566-AS1 ZNF567 ZNF568 ZNF569 ZNF56P ZNF570 ZNF573 ZNF582 ZNF582-DT ZNF583 ZNF586 ZNF593 ZNF594 ZNF594-DT ZNF605 ZNF606 ZNF606-AS1 ZNF609 ZNF621 ZNF624 ZNF627 ZNF629 ZNF639
ZNF644 ZNF646 ZNF649 ZNF654 ZNF655 ZNF660 ZNF664 ZNF668 ZNF677 ZNF680 ZNF688 ZNF689 ZNF697 ZNF706 ZNF709 ZNF710 ZNF717 ZNF724 ZNF730 ZNF736 ZNF74 ZNF740 ZNF746 ZNF747 ZNF747-DT
ZNF749 ZNF75D ZNF763 ZNF767P ZNF768 ZNF77 ZNF773 ZNF774 ZNF775 ZNF775-AS1 ZNF782 ZNF786 ZNF787 ZNF79 ZNF790 ZNF8 ZNF8-DT ZNF8-ERVK3-1 ZNF81 ZNF814 ZNF818P ZNF821 ZNF823 ZNF829 ZNF83
ZNF837 ZNF839 ZNF845 ZNF850 ZNF850-DT ZNF862 ZNF879 ZNF891 ZNF892 ZNF91 ZNF93 ZNFX1 ZP1 ZRANB3 ZSCAN22 ZSCAN25 ZSCAN5A ZSCAN5A-AS1 ZSCAN9 ZSWIM4 ZSWIM6 ZSWIM7 ZSWIM8 ZSWIM9 ZUP1
ZW10 ZYX ZZEF1 ZZZ3
